# complex cortical dysplasia with other brain malformations 11

Organism: Xenopus laevis
Source: Alliance of Genome Resources disease annotations
Evidence codes: IEA electronic annotation

A complex cortical dysplasia with other brain malformations characterized by dilated ventricles and reduced white matter and associated with axonal developmental defects that has material basis in homozygous or compound heterozygous mutation in the KIF26A gene on chromosome 14q32.

Associated genes (2):
- kif26a.S (kinesin family member 26A S homeolog): implicated via orthology, IEA based on KIF26A (Hsa)
- kif26a.L (kinesin family member 26A L homeolog): implicated via orthology, IEA based on KIF26A (Hsa)

Identifier: DOID:0061142
Synonyms: CDCBM11
Parent terms: is a autosomal recessive disease; is a complex cortical dysplasia with other brain malformations
